Organism: Homo sapiens
Source: Enrichr library GTEx Tissues V8 2023
Set type: genes expressed above or below average in a tissue or tissue sample
Resource: https://gtexportal.org/home/

Up-regulated or higher (100):
ACTC1 ADAMTS7 ADAMTSL2 ADGRD1 ALPK2 ANKRD1 ASPG BAMBI BCO2 BMP10 CASQ2 CCDC141 CHRNE CIB2 CORIN CPNE5 CRIP2 CYP2J2 DAND5 DHRS7C DKK3 DOK7 EIF1B FABP3 FAM216B
FBXO40 FGF12 FITM2 GATA4 GRXCR2 HCN4 HHATL HRC HSPB2 HSPB3 HTRA3 IGSF5 ITGB1BP2 KCNIP2 KLHL31 KRABD3 LAPTM4B MYBPC3 MYBPHL MYH6 MYH7B MYL4 MYL7 MYLK3 MYOZ2
MYZAP NDUFAB1 NEBL NES NKX2-5 NKX2-6 NMRK2 NPPA NPPB NRTN OR10P1 OTOGL PAM PCOLCE2 PLA2G5 POPDC2 PPARGC1A PRKAG2 PRR32 PXDNL RABGAP1L RBM20 RBPMS2 RD3L RILPL1
RNF207 RYR2 SBK2 SBK3 SCN5A SHD SLC25A4 SLC41A1 SLC4A3 SLC8A1 SSTR5 SYNPO2L TBX20 TBX5 TECRL TMEM182 TMT1B TNNI3K TNNT2 TRIM55 TSPAN18 UQCRB USP28 WASHC2A WNK2

Gene set: Heart - Atrial Appendage Female 60-69
